tRNA gene clustering
Aspergillus nidulans FGSC A4, Gene Ontology annotations

The process in which tRNA genes, which are not linearly connected on the chromosome, are transported in three dimensions to, and maintained together in, the nucleolus. This clustered positioning leads to transcriptional silencing of nearby RNA polymerase II promoters (termed tRNA gene mediated (tgm) silencing) in S. cerevisiae.

Identifier: GO:0070058
Parent terms: is a chromosome organization
Aspect: biological process
Evidence codes: IEA electronic annotation

Genes annotated directly (1):
- ANIA_03451 (condensin subunit YCS4): involved in, IEA
